# miR-971-3p

Organism: Drosophila melanogaster
Source: TargetScan Fly 7.2
Method: predicted from conserved seed matches in 3' UTRs; 8mer sites are usually the strongest, then 7mer-m8 and 7mer-A1

Predicted targets whose best site is 7mer-a1 (59):
- CG45088 (uncharacterized protein)
- Miga (Mitoguardin)
- rdx (roadkill)
- Abl (Abl tyrosine kinase)
- RpL3 (Ribosomal protein L3)
- Rab10 (Rab10)
- inaF-D (inaF-D)
- inaF-B (inaF-B)
- CG14015 (uncharacterized protein)
- CG42455 (uncharacterized protein)
- CG5292 (uncharacterized protein)
- Reph (Regulator of eph expression)
- CG12620 (uncharacterized protein)
- chic (chickadee)
- dpr6 (defective proboscis extension response 6)
- TM9SF4 (Transmembrane 9 superfamily protein member 4)
- Akt (Akt kinase)
- wb (wing blister)
- CG17816 (uncharacterized protein)
- CG42713 (uncharacterized protein)
- CG42340 (uncharacterized protein)
- CG7879 (uncharacterized protein)
- lap (like-AP180)
- CG12826 (uncharacterized protein)
- CG5098 (uncharacterized protein)
- Neurl4 (Neuralized E3 ubiquitin protein ligase 4)
- Rbp6 (RNA-binding protein 6)
- twz (tiwaz)
- Obp51a (Odorant-binding protein 51a)
- oxt (peptide O-xylosyltransferase)
- slim (scruin like at the midline)
- Xe7 (Xe7)
- CG16890 (uncharacterized protein)
- CG7378 (uncharacterized protein)
- CG44195 (uncharacterized protein)
- CG13124 (uncharacterized protein)
- CG12605 (uncharacterized protein)
- Lerp (lysosomal enzyme receptor protein)
- alph (alphabet)
- Pp1alpha-96A (Protein phosphatase 1alpha at 96A)
- pigs (pickled eggs)
- fend (forked end)
- Syp (Syncrip)
- Kul (Kuzbanian-like)
- Vha55 (Vacuolar H[+]-ATPase 55kD subunit)
- stck (steamer duck)
- Octbeta1R (Octopamine beta1 receptor)
- Sox14 (Sox box protein 14)
- B52 (B52)
- CAP (CAP)
- wdb (widerborst)
- CG46304 (uncharacterized protein)
- PhKgamma (Phosphorylase kinase gamma)
- RapGAP1 (Rap GTPase activating protein 1)
- Fas1 (Fasciclin 1)
- Idgf4 (Imaginal disc growth factor 4)
- wdn (wings down)
- Mrp5 (Multidrug resistance protein 5)
- nAChRbeta2 (nicotinic Acetylcholine Receptor beta2)

Predicted targets whose best site is 7mer-m8 (39):
Argk1 bchs bma CG14495 CG14995 CG17230 CG17380 CG18480 CG18659 CG32264 CG4218 CG42788 CG45087 CG5377 CG7379 CkIalpha CtBP Glut1 l(1)G0320 Lnpk Mctp Mlf mtd nAChRalpha1 nwk
par-1 Pde1c Pvf1 Rack1 rhea Rip11 Rpp21 RtGEF Saf-B Sam-S SF1 sigmar spn-E trc

Predicted targets whose best site is 8mer (149):
- Ace (Acetylcholine esterase)
- Act5C (Actin 5C)
- AGO1 (Argonaute-1)
- Ak1 (Adenylate kinase 1)
- aqz (aaquetzalli)
- arr (arrow)
- Atf3 (Activating transcription factor 3)
- atos (atossa)
- ATP8B (ATPase 8B)
- Atpalpha (Na pump alpha subunit)
- Atx2 (Ataxin-2)
- bcn92 (bcn92)
- Blimp-1 (Blimp-1)
- brat (brain tumor)
- Bsg (Basigin)
- C3G (C3G guanyl-nucleotide exchange factor)
- cac (cacophony)
- Calx (Na/Ca-exchange protein)
- Camta (Calmodulin-binding transcription activator)
- CARPB (Carbonic anhydrase-related protein B)
- caz (cabeza)
- CG10431 (uncharacterized protein)
- CG10616 (uncharacterized protein)
- CG10734 (uncharacterized protein)
- CG12768 (uncharacterized protein)
- CG12769 (uncharacterized protein)
- CG13375 (uncharacterized protein)
- CG14314 (uncharacterized protein)
- CG14408 (uncharacterized protein)
- CG14411 (uncharacterized protein)
- CG14440 (uncharacterized protein)
- CG14763 (uncharacterized protein)
- CG1513 (uncharacterized protein)
- CG16868 (uncharacterized protein)
- CG16972 (uncharacterized protein)
- CG17321 (uncharacterized protein)
- CG2150 (uncharacterized protein)
- CG30273 (uncharacterized protein)
- CG31191 (uncharacterized protein)
- CG31808 (uncharacterized protein)
- CG32206 (uncharacterized protein)
- CG32486 (uncharacterized protein)
- CG32647 (uncharacterized protein)
- CG33506 (uncharacterized protein)
- CG42450 (uncharacterized protein)
- CG4360 (uncharacterized protein)
- CG43689 (uncharacterized protein)
- CG45064 (uncharacterized protein)
- CG45084 (uncharacterized protein)
- CG46308 (uncharacterized protein)
- CG4853 (uncharacterized protein)
- CG4911 (uncharacterized protein)
- CG5521 (uncharacterized protein)
- CG7222 (uncharacterized protein)
- Cnx99A (Calnexin 99A)
- comt (comatose)
- csw (corkscrew)
- dcma (decima)
- dnc (dunce)
- dom (domino)
- Dp1 (Dodeca-satellite-binding protein 1)
- drpr (draper)
- dysc (dyschronic)
- Eip74EF (Ecdysone-induced protein 74EF)
- EndoB (Endophilin B)
- Epac (Exchange protein directly activated by cAMP)
- Etf-QO (Electron transfer flavoprotein-ubiquinone oxidoreductase)
- flw (flapwing)
- fne (found in neurons)
- Frq1 (Frequenin 1)
- Frq2 (Frequenin 2)
- GABA-B-R3 (metabotropic GABA-B receptor subtype 3)
- Gdap2 (Gdap2)
- gish (gilgamesh)
- heca (headcase)
- Herp (Homocysteine-induced endoplasmic reticulum protein)
- Hk (Hyperkinetic)
- IA-2 (IA-2 protein tyrosine phosphatase)
- inc (insomniac)
- kay (kayak)
- kmr (kramer)
- lic (licorne)
- Lk6 (Lk6 kinase)
- mei-P26 (meiotic P26)
- metro (menage a trois)
- Mkk4 (MAP kinase kinase 4)
- Mlc1 (Myosin alkali light chain 1)
- msi (musashi)
- nahoda (nahoda)
- nej (nejire)
- Nep3 (Neprilysin 3)
- NetB (Netrin-B)
- Nf1 (Neurofibromin 1)
- Octalpha2R (alpha2-adrenergic-like octopamine receptor)
- Oseg6 (Outer segment 6)
- OtopLa (Otopetrin-like a)
- Pabp2 (Pabp2)
- Pak (p21-activated kinase)
- par-6 (par-6)
- para (paralytic)
- Pcyt1 (Phosphocholine cytidylyltransferase 1)
- Pdcd4 (Programmed cell death 4)
- Pep (Protein on ecdysone puffs)
- pip (pipe)
- Plc21C (Phospholipase C at 21C)
- Pp2B-14D (Protein phosphatase 2B at 14D)
- pros (prospero)
- ps (pasilla)
- PTP-ER (Protein tyrosine phosphatase-ERK/Enhancer of Ras1)
- RabX1 (RabX1)
- Ras64B (Ras oncogene at 64B)
- Rbp9 (RNA-binding protein 9)
- Rdl (Resistant to dieldrin)
- RhoGAP71E (Rho GTPase activating protein at 71E)
- rin (rasputin)
- Rnf11 (Ring finger protein 11)
- RSG7 (Regulator of G-protein signaling 7)
- sd (scalloped)
- SelT (Selenoprotein T)
- Sema1a (Semaphorin 1a)
- SerRS-m (Seryl-tRNA synthetase, mitochondrial)
- Sh (Shaker)
- SIFaR (SIFamide receptor)
- siz (schizo)
- skd (skuld)
- SKIP (Shal K[+] channel interacting protein)
- Slh (SLY-1 homologous)
- sm (smooth)
- Socs16D (Suppressor of Cytokine Signaling at 16D)
- stau (staufen)
- Strip (Striatin interacting protein)
- su(Hw) (suppressor of Hairy wing)
- Su(Tpl) (Suppressor of Triplolethal)
- Sxl (Sex lethal)
- tay (tay bridge)
- ths (thisbe)
- Tob (Transducer of ERBB2)
- Tollo (tollo)
- Trim9 (Tripartite motif containing 9)
- Trmt6 (tRNA methyltransferase 6 non-catalytic subunit)
- tun (tungus)
- tws (twins)
- up (upheld)
- Usp2 (Ubiquitin specific protease 2)
- vib (vibrator)
- WASp (WASp)
- wcy (wacky)
- Ykt6 (YKT6 v-SNARE)
- Ythdf (YTH N6-methyladenosine RNA binding protein)
